Gene set: primitive hemopoiesis (GO:0060215)
Species: Danio rerio
Database: FishEnrichr library GO Biological Process GeneRIF Predicted zscore
Set type: genes predicted for the term from their co-expression with genes already linked to it

Genes (95):
adgra2, ahr2, ak2, apln, aqp1a.1, barx1, cap1, ccdc80, cdh5, cdk1, cebpa, csf3a, csrnp1a, csrp1a, ctsk, dlx1a, dlx2a, dysf, ednraa, egfl7, enpp1, etsrp, fam53b, fhl1b, flna,
flt4, fn1b, foxc1b, fzd2, gadd45ab, gata1a, gfi1b, gna12a, hapln1a, havcr1, hbaa1, heg1, hes1, hey1, hgfa, hlx1, igf2b, igfbp1a, il4r.1, il6st, jak2a, jdp2b, kank3, klf6a, lmo2,
lpp, lzts2a, mafba, manf, mef2aa, mical2b, mmp14b, msna, myb, myh11a, p4ha2, pdgfrb, pitpnaa, pmaip1, rab1ab, rab5ab, rab5c, rap1b, robo4, rpl3, runx1, serpine1, slc11a2, slc7a7, snx5,
sox18, spns2, spry4, srgap2, stab2, tal1, tbx2b, tgfb1a, tgfb1b, tie1, tlr5a, tlr5b, tmem88a, tnfb, tnfrsf1a, tpm4a, tspan36, usb1, vegfc, zfpm1
